Organism: Xenopus laevis
Source: Gene Ontology annotations
Aspect: molecular function
Evidence codes: IEA electronic annotation

Genes annotated directly: enables, IEA (22):
- egln1.S (egl-9 family hypoxia-inducible factor 1 S homeolog)
- egln2.L (egl-9 family hypoxia-inducible factor 2 L homeolog)
- egln3.L (egl-9 family hypoxia-inducible factor 3 L homeolog)
- egln3.S (egl-9 family hypoxia-inducible factor 3 S homeolog)
- ogfod1.L (2-oxoglutarate and iron dependent oxygenase domain containing 1 L homeolog)
- ogfod2.L (2-oxoglutarate and iron dependent oxygenase domain containing 2 L homeolog)
- ogfod3.L (2-oxoglutarate and iron-dependent oxygenase domain containing 3 L homeolog)
- p3h1.L (prolyl 3-hydroxylase 1 L homeolog)
- p3h2.L (prolyl 3-hydroxylase 2 L homeolog)
- p3h2.S (prolyl 3-hydroxylase 2 S homeolog)
- p3h3.S (prolyl 3-hydroxylase 3 S homeolog)
- p4ha1.L (prolyl 4-hydroxylase, alpha polypeptide 1 L homeolog)
- p4ha1.S (prolyl 4-hydroxylase, alpha polypeptide 1 S homeolog)
- p4ha2.L (prolyl 4-hydroxylase, alpha polypeptide 2 L homeolog)
- p4ha2.S (prolyl 4-hydroxylase, alpha polypeptide 2 S homeolog)
- p4htm.L (prolyl 4-hydroxylase, transmembrane (endoplasmic reticulum) L homeolog)
- p4htm.S (prolyl 4-hydroxylase, transmembrane (endoplasmic reticulum) S homeolog)
- plod1.L (procollagen-lysine, 2-oxoglutarate 5-dioxygenase 1 L homeolog)
- plod1.S (procollagen-lysine, 2-oxoglutarate 5-dioxygenase 1 S homeolog)
- plod2.L (procollagen-lysine, 2-oxoglutarate 5-dioxygenase 2 L homeolog)
- plod2.S (procollagen-lysine, 2-oxoglutarate 5-dioxygenase 2 S homeolog)
- plod3.L (procollagen-lysine, 2-oxoglutarate 5-dioxygenase 3 L homeolog)

GO term: L-ascorbic acid binding
Binding to L-ascorbic acid, (2R)-2-[(1S)-1,2-dihydroxyethyl]-4-hydroxy-5-oxo-2,5-dihydrofuran-3-olate; L-ascorbic acid is vitamin C and has co-factor and anti-oxidant activities in many species.
Identifier: GO:0031418
Synonyms: L-ascorbate binding; vitamin C binding
Parent terms: is a vitamin binding; is a carboxylic acid binding; is a monosaccharide binding; is a heterocyclic compound binding
